combined oxidative phosphorylation deficiency 46
Caenorhabditis elegans, Alliance of Genome Resources disease annotations

A combined oxidative phosphorylation deficiency that has material basis in homozygous or compound heterozygous mutation in the MRPS23 gene on chromosome 17q22.

Identifier: DOID:0112115
Synonyms: COXPD46; MRPS23-related condition
Parent terms: is a autosomal recessive disease; is a combined oxidative phosphorylation deficiency
Evidence codes: IEA electronic annotation

Associated genes (1):
- mrps-23 (Small ribosomal subunit protein mS23): implicated via orthology, IEA based on MRPS23 (Hsa)
